Organism: Mus musculus
Source: miEAA, GO Annotations indirect mature

microRNAs (52):
mmu-miR-10a-5p mmu-miR-10b-5p mmu-miR-1195 mmu-miR-1199-5p mmu-miR-124-3p mmu-miR-129-1-3p mmu-miR-129-2-3p mmu-miR-136-5p mmu-miR-139-5p mmu-miR-149-5p mmu-miR-15a-5p mmu-miR-17-5p mmu-miR-181a-5p mmu-miR-1843b-5p mmu-miR-1896 mmu-miR-1958 mmu-miR-212-5p mmu-miR-26a-5p mmu-miR-290a-5p mmu-miR-292a-5p mmu-miR-298-5p mmu-miR-301b-3p mmu-miR-3064-5p mmu-miR-3082-5p mmu-miR-3085-3p
mmu-miR-3089-5p mmu-miR-3094-5p mmu-miR-30e-5p mmu-miR-329-3p mmu-miR-335-3p mmu-miR-339-5p mmu-miR-342-3p mmu-miR-34b-5p mmu-miR-362-3p mmu-miR-376c-3p mmu-miR-377-3p mmu-miR-425-5p mmu-miR-466g mmu-miR-466i-3p mmu-miR-493-3p mmu-miR-5135 mmu-miR-541-5p mmu-miR-574-5p mmu-miR-665-3p mmu-miR-706 mmu-miR-709 mmu-miR-760-3p mmu-miR-7a-1-3p mmu-miR-7a-2-3p mmu-miR-804
mmu-miR-883a-5p mmu-miR-9-5p

microRNA set: palmitoyltransferase activity (GO:0016409)
